Organism: Homo sapiens
Source: Harmonizome
Chemical-gene interactions curated from literature

solifenacin: CHRM3
telcagepant: CALCRL
hyperoside: BAX, CYCS, ESR1, SIRT1
Foscarnet: SLC20A1, SPP1
thioacridone: CDK4
BIM 23120: CASP3, CCND1, CDKN1B, KRT18, SSTR2
icajine: SCN5A
6-aminoindazole: AHR
Clorgyline: GAP43, MAOA, MAOB, NR1I2, PPP1R1B
  An aromatic ether that is the 2,4-dichlorophenyl ether of 3-aminopropan-1-ol in which the nitrogen is substituted by a methyl group and a prop-1-yn-3-yl group. A monoamine oxidase inhibitor, it was formerly used as an antidepressant. (Chemical Entities of Biological Interest Ontology, CHEBI_3763)
atomoxetine: CYP2D6
  A secondary amino compound having methyl and 3-(2-methylphenoxy)-3-phenylpropan-1-yl substituents. (Chemical Entities of Biological Interest Ontology, CHEBI_127342)
doramectin: ABCB1, ACTB, TUBB3
Chorionic Gonadotropin: AFP, CYP11A1, SERBP1, SUMO1
Ro 41-0960: CCND1, PARP1, PCNA
Pyrones: IL1B, NFKBIA, RELA, SOD2, TNF
G(M1) Ganglioside: CD14, CDKN1A, CDKN1B, NTRK1, TH, TLR4
Delavirdine: CYP2C19, CYP2C9, CYP3A4
thioflavin T: ACHE
  An organic chloride salt having 2-[4-(dimethylamino)phenyl]-3,6-dimethyl-1,3-benzothiazol-3-ium as the counterion. It is widely used to visualise and quantify the presence of amyloids, both in vitro and in vivo. (Chemical Entities of Biological Interest Ontology, CHEBI_76023)
Butorphanol: OPRD1, OPRK1, OPRM1
  Levorphanol in which a hydrogen at position 14 of the morphinan skeleton is substituted by hydroxy and one of the hydrogens of the N-methyl group is substituted by cyclopropyl. A semi-synthetic opioid agonist-antagonist analgesic, it is used as its (S,S)-tartaric acid salt for relief or moderate to severe pain. (Chemical Entities of Biological Interest Ontology, CHEBI_3242)
CJ 13610: ALOX5
BAG956: AKT1, CASP3, EIF4EBP1, RPS6
4-methoxyestradiol: CYP1B1
eumelanin: DCT
bohemine: CDK2
Ro 47-8634: ABCB11
Aminacrine: BAX, HIF1A, SLC22A2, TP53
lipoamide: NFE2L2, TXNRD1, TXNRD2
  A monocarboxylic acid amide resulting from the formal condensation of the carboxy group of lipoic acid with ammonia. (Chemical Entities of Biological Interest Ontology, CHEBI_17460)
capsiate: CD69, ICAM1, IGF1, IKBKG, IL2RA, NFKBIA
satraplatin: ATP7A, ATP7B, CYP2C8, CYP2E1, CYP3A4
noroxycodone: CYP3A4
p-Chloroamphetamine: GFAP, MAP2, NOS1, POMC, PPP1R1B, SLC6A4

Collection: CTD Gene-Chemical Interactions
